# Pulmonary embolism

Organism: Homo sapiens
Source: Enrichr library Jensen DISEASES
Set type: genes associated with a disease
Resource: http://diseases.jensenlab.org/

Genes (35):
MTHFR, SERPINE1, VKORC1, F3, PF4, NLRP6, F10, F7, APOH, EPHA2, F5, C1QTNF3, PPARGC1B, MLKL, F2, OTOR, CRP, TNNT2, SERPINF2, NALF2, ALB, NPPB, SERPINC1, PLG, BET1,
FABP3, BLOC1S2, NONO, ERF, TKTL1, SELP, TBXAS1, PLAT, PES1, TNNI3
